Disorganized Retina Outer Nuclear Layer MP:0008516
Mus musculus, Enrichr library MGI Mammalian Phenotype Level 4 2024

Set type: genes associated with a phenotype
Resource: http://www.informatics.jax.org/

Genes (16):
Asic3, C3ar1, Crx, Rho, Lgr4, Lrp5, Map1b, Mfsd2a, Nr2e1, Nr2e3, Prph2, Rpl24, Rs1, Cd36, Sirt1, Sod1
